GO term: carbohydrate phosphorylation
Species: Sus scrofa
Database: Gene Ontology annotations
Description: The process of introducing a phosphate group into a carbohydrate, any organic compound based on the general formula Cx(H2O)y.
Identifier: GO:0046835
Parent terms: is a carbohydrate metabolic process; is a phosphorylation
Aspect: biological process
Evidence codes: IEA electronic annotation

Genes annotated directly: involved in, IEA (8):
EPM2A GALK1 GALK2 GNPTAB GNPTG LOC102161156 RBKS TKFC
